Organism: Homo sapiens
Source: Enrichr library Rummagene transcription factors
Set type: gene sets mined from supplementary tables of open-access papers
Resource: https://rummagene.com/

Genes (1042):
A4GALT, AARS1, ABCA1, ABCA12, ABCG1, ABCG2, ABT1, ACAD11, ACADM, ACADSB, ACKR3, ACP5, ACTRT3, ACVR1, ACVR2A, ADA, ADAM10, ADAM28, ADAM9, ADAMTS13, ADAT3, ADCY3, ADIPOR2, ADM2, AEN,
AFAP1, AGK, AGR2, AHR, AK3, AKNA, AKT1, ALDH1L2, ALDH3B2, ALDH5A1, ALDH6A1, ALG3, ALG5, ALOX12B, ALOX5AP, ALS2CL, AMH, ANG, ANKRD1, ANKRD16, ANKRD46, ANXA7, ANXA8, ANXA8L1, AOC1,
AP1M1, AP2B1, API5, APLN, APLP1, APOL1, APOL2, APOL3, APOL4, APOL6, APOLD1, AQP3, ARAP2, AREG, ARF1, ARFGAP3, ARG2, ARHGAP40, ARHGEF10, ARHGEF37, ARHGEF4, ARID3B, ARL14, ARL4C, ARL9,
ARMC5, ARNT2, ARRDC4, ARSJ, ASAP3, ASS1, ATAD3A, ATAD3B, ATAD3C, ATF2, ATF5, ATG4D, ATP13A1, ATP1A3, ATP1B1, ATP2B1, ATP6V0D1, ATP6V1B1, ATP9A, ATRIP, ATRX, AZGP1, BARX1, BASP1, BCAM,
BCAT1, BCAT2, BCKDHB, BCL11A, BECN1, BEND3, BEST1, BEX1, BEX2, BEX4, BGN, BHLHE40, BICDL2, BLNK, BNIP2, BOP1, BRAT1, BRCC3, BRD1, BRICD5, BRMS1, BRPF1, BST2, BTBD6, BTF3L4,
BTN2A1, BTN2A2, BTN2A3P, BYSL, C1QTNF12, C1QTNF2, C1RL, CACHD1, CAD, CADM4, CALB1, CAMLG, CAMP, CAMSAP2, CAPNS1, CAPZA2, CARS1, CASP2, CAT, CAV1, CAVIN1, CBS, CBX4, CCDC191, CCDC34,
CCDC86, CCDC9B, CCL2, CCL20, CCL5, CCN1, CCN2, CCND2, CCNG2, CCPG1, CCT3, CD101, CD177, CD22, CD274, CD70, CD74, CD83, CDC25A, CDH1, CDK18, CDK2, CDK3, CDK5RAP1, CDKN2A,
CDKN2B, CEBPB, CEBPG, CELSR2, CENPM, CENPS, CENPS-CORT, CENPT, CEP170B, CERS6, CFB, CHAC1, CHPF2, CHRNA10, CHST5, CHST6, CHURC1-FNTB, CIAPIN1, CIC, CLCA2, CLCF1, CLDN7, CLDN9, CLGN, CLIC3,
CLIC4, CLN6, CMTM6, CNP, COL12A1, COL6A2, COL9A2, COPS7B, COPZ2, CORO2A, CPA4, CPE, CPLX1, CPZ, CRCP, CRIP2, CRYBG2, CSF2, CSGALNACT2, CSTA, CTSC, CTSO, CTTN, CTU2, CXADR,
CXCL10, CXCL11, CXCR2, CXXC1, CYBRD1, CYP1A1, CYP1B1, CYP39A1, CYP4X1, DCAF5, DCTPP1, DDAH1, DDIAS, DDIT3, DDIT4, DDR1, DDX10, DDX39A, DDX54, DDX60, DENND2A, DHRS3, DNAJB9, DNAJC25, DNAJC25-GNG10,
DNASE1L1, DND1, DOC2B, DOK3, DOK7, DPH1, DPH2, DQX1, DSC2, DUS3L, DUSP1, DUSP2, EBI3, EBP, EDC4, EEF1A2, EEF1AKMT4, EEF2KMT, EFNB1, EFTUD2, EIF4G3, ELAC2, ELAPOR1, ELF3, EMP3,
ENC1, ENDOG, ENO2, ENTR1, EPHA10, EPN3, EREG, ERFE, ERN1, ERO1A, ERO1B, ERRFI1, ESRRA, ESYT2, EXOC3L4, F12, F2R, F2RL1, F3, FADS2, FADS3, FAM107B, FAM161B, FAM167A, FAM171A2,
FAM174C, FAM222A, FAM222B, FAM228B, FAM3C, FAM86B1, FAM86B2, FBF1, FBXO10, FBXO25, FBXO31, FECH, FERMT3, FEZF1, FGF11, FGF21, FHOD1, FICD, FLRT1, FMNL1, FNDC3B, FNDC4, FNTB, FOS, FOSB,
FOXQ1, FRMD4A, FTCD, FUCA1, FXYD3, FYB1, FYN, GAMT, GANAB, GARS1, GAS2L1, GBP1, GBP2, GBP3, GCNT3, GCOM1, GDF15, GEMIN6, GFPT1, GGT6, GHDC, GJB2, GJB6, GKAP1, GLUL,
GLYCTK, GNAZ, GNB1L, GNG13, GPATCH3, GPATCH4, GPC4, GPCPD1, GPER1, GPR107, GPR15LG, GPR3, GPT2, GRB10, GRWD1, GSS, GSTT2, GSTT2B, GTF2H1, GTF2H3, GTF2I, GTF3C2, GTPBP2, GTPBP3, H1-0,
H1-10, H2AC25, H2BC11, H2BC26, H4C1, H4C11, H4C12, H4C13, H4C14, H4C15, H4C16, H4C2, H4C3, H4C4, H4C5, H4C6, H4C8, H4C9, HAPLN3, HAS3, HASPIN, HBEGF, HCFC1, HDAC11, HERPUD1,
HEXIM2, HID1, HIF1A, HIRA, HLA-DMB, HLA-DRA, HLA-DRB1, HLA-DRB3, HLA-DRB4, HLA-DRB5, HLCS, HMGCR, HOOK1, HOXB5, HOXD8, HSD11B2, HSD17B12, HSF2BP, HSPA14, HSPA5, HSPB8, HSPE1, HTRA1, HYAL2, ICAM5,
ID1, IDH1, IDO1, IFFO2, IFI27, IFI27L1, IFI27L2, IFI44, IFIT1, IFIT1B, IFIT3, IFITM1, IFITM3, IFNGR1, IGFBP3, IL17C, IL1A, IL1R2, IL1RN, IL20, IL20RB, IL36G, IL4R, IL6ST, IL7R,
IMP3, INCENP, INHBA, INHBE, INSR, IRF7, IRF9, IRS2, IST1, ITCH, ITGA2, ITGAE, ITGB2, ITM2B, ITPRIP, IZUMO4, JAG1, JAK3, JARID2, JCAD, JKAMP, JMJD7-PLA2G4B, JMY, JPT1, JUN,
KCNG1, KCNK2, KCNK3, KCTD15, KDM5B, KHDC1, KHDC1L, KHDRBS1, KIF12, KIFC3, KLF16, KLHDC7B, KLHL21, KLHL24, KLK1, KLK10, KLK11, KLK14, KLRC2, KLRC4, KNDC1, KRT15, KRT16, KRT32, KRT8,
KRT83, KTI12, L3MBTL2, LAMP3, LAPTM5, LARP6, LAT, LCE1B, LCE1C, LCE1E, LCN2, LDHD, LEAP2, LEKR1, LETM2, LGALS7, LGALS7B, LGALSL, LHX2, LIMS2, LMBRD1, LMO2, LNPEP, LONRF1, LOX,
LOXL4, LRP1, LRRFIP1, LRRK1, LRRN4, LSM4, LURAP1L, LY6D, LY96, LYPD6B, LYRM9, MAN2A2, MAP1B, MAP1LC3B, MAP1LC3B2, MAP2K5, MAP3K20, MAPK6, MAPKAP1, MARCHF9, MARK2, MAT1A, MB, MCAM, MCM7,
MDN1, MEAF6, MED18, METAP1D, METRNL, MFNG, MFSD11, MGAT4A, MGAT5, MIB1, MINDY2, MKI67, MLKL, MLLT11, MLXIPL, MMP1, MMP10, MMP13, MMP2, MMP28, MNMIP1, MON1A, MOV10L1, MPDU1, MRAP2,
MRC2, MRM1, MRPL10, MRPL30, MRPS14, MRTO4, MTF2, MTHFD2, MTRR, MTSS2, MUC2, MX1, MX2, MXI1, MYH14, MYL2, MYO5C, MYZAP, MZT1, N4BP2L2, NAA40, NABP1, NADK2, NAGPA, NAGS,
NATD1, NCF1, NCF1B, NCF1C, NCOA5, NCOA7, NCOR1, NDRG2, NDUFAF4, NECAB2, NEDD4, NETO2, NEURL1B, NFAM1, NFE2L2, NGFR, NIBAN1, NIPA1, NKD2, NKX1-2, NKX2-8, NLRP2, NLRP7, NME1, NME1-NME2,
NME2, NME2P1, NOL4L, NOP2, NOP9, NPDC1, NPHP3, NRARP, NRIP1, NSMF, NSUN7, NT5C2, NT5DC3, NTN1, NTN4, NUCB2, NUPR1, NUTM2A, NUTM2B, NUTM2D, NUTM2E, NUTM2F, NUTM2G, NXF1, OAS1,
OGDHL, OGFRL1, OLR1, OPA3, ORAI2, OSBPL10, OSBPL6, OSR2, P2RX4, P2RX5, P3H2, P4HA1, PADI2, PADI3, PAPLN, PAPOLA, PAQR4, PAQR8, PAX8, PBXIP1, PCK2, PCOLCE2, PCSK5, PCSK9, PDCD6IP,
PDE9A, PDGFA, PDHX, PDLIM2, PDZK1IP1, PECR, PELI2, PGAP2, PGLYRP4, PHACTR4, PHGDH, PHLDA1, PICALM, PIGA, PIGO, PIGR, PIGW, PIK3CA, PIP5KL1, PITPNM3, PLA2G4B, PLA2R1, PLAT, PLAU, PLBD1,
PLEKHB2, PLSCR1, PLSCR4, PNISR, PNPO, PNRC1, PNRC2, PODNL1, POLR2M, POP1, POU2AF3, PPIF, PPP1R15B, PPP1R3C, PRKAA2, PRKAR1B, PRNP, PRODH, PRORP, PRR13, PRR15, PRRT3, PRRX2, PRSS1, PRSS2,
PRSS3, PRSS3P2, PRSS53, PSAT1, PSMD7, PSPH, PTBP3, PTGS1, PTGS2, PTK6, PTPDC1, PTPN13, PTPRH, PWWP2A, QPCT, QTRT2, RAB3D, RAB40A, RAB40AL, RAB40B, RAB9A, RAET1E, RAET1G, RAET1L, RARA,
RASA4, RASA4B, RASD2, RASL10A, RASL11A, RB1CC1, RBBP8, RBCK1, RBM14, RBM14-RBM4, RBM28, RBM41, RBPMS, RC3H1, RCL1, RDH13, REEP2, RETREG1, REXO1, RFC2, RGCC, RGS3, RHOU, RIGI, RNF128,
RNF13, RNF169, RNF187, RNF40, RPS6KB1, RRAD, RRAGD, RRP12, RRP1B, RRS1, RSAD2, RUNX2, RUNX3, RYR1, S100A5, S100A7, S100A7A, S100A7P3, S100A8, S100A9, SAC3D1, SACS, SAMD9L, SARS1, SAT1,
SCEL, SCNN1A, SCO2, SCYL2, SELENOT, SELPLG, SEMA3B, SEMA3F, SEMA4A, SEMA7A, SEPTIN6, SERHL, SERHL2, SERINC1, SERINC3, SERPINA3, SERPINA5, SERPINB13, SERPINB3, SERPINB4, SERPINF2, SERPING1, SFN, SFXN4, SGMS1,
SGMS2, SH2D4A, SH3BGR, SH3BP5, SH3RF3, SIPA1L2, SIX2, SIX3, SLC25A1, SLC25A19, SLC30A6, SLC36A1, SLC38A2, SLC38A7, SLC43A1, SLC43A2, SLC4A7, SLC5A3, SLC6A7, SLC6A9, SLC7A11, SLC7A5, SLC7A6, SLFN5, SLMAP,
SLPI, SLURP2, SMAD5, SMARCA1, SMC1A, SMIM1, SMIM14, SMTN, SNCG, SNX16, SNX27, SORT1, SOS2, SOX18, SOX9, SP100, SP6, SPECC1L, SPEF1, SPHK1, SPHK2, SPIN1, SPOPL, SPR, SPRR3,
SRCAP, SREBF1, SRGAP2, SRM, SRRM3, SS18L2, ST3GAL3, ST3GAL6, ST6GAL1, STARD3, STARD4, STAT1, STAT4, STC1, STC2, STK38L, STMN1, STOML1, STT3B, SUSD1, SUSD4, SV2A, SYCE3, SYNGAP1, SYNGR1,
SYNM, SYNRG, SYT12, TAOK3, TARBP2, TAS1R3, TAX1BP1, TBL1X, TBL1Y, TCEA3, TENM2, TENT5B, TEPSIN, TESK2, TFAP2A, TGIF1, THAP12, THAP3, THAP7, THBD, THOP1, THSD4, TIGAR, TIMM23, TIMM23B,
TIMP3, TINCR, TJP3, TLCD2, TMC8, TMEM106B, TMEM167B, TMEM190, TMEM191B, TMEM191C, TMEM250, TMEM267, TMEM61, TMEM87B, TMEM92, TMEM98, TMIE, TMOD1, TMPRSS2, TMPRSS3, TMPRSS4, TMX3, TNFRSF18, TNFSF10, TNFSF12,
TNFSF12-TNFSF13, TNFSF18, TNK1, TOE1, TOX2, TP53I11, TP73, TPBG, TRAM1, TRAPPC3, TRAPPC6B, TRIB1, TRIB3, TRIM16, TRIM16L, TRIM28, TRIM41, TRIM56, TRMT61A, TRPV6, TSC22D3, TSPAN1, TSPAN2, TSPAN31, TSPAN33,
TTC9, TUBA1A, TUBB4B, TUT1, TVP23A, TVP23B, TVP23C, TVP23C-CDRT4, TWSG1, TXNIP, TYMP, UBAC2, UBE2B, UBE2Z, UBE3A, UBXN4, ULBP1, ULBP2, ULBP3, UNC5B, UNKL, UPK3B, UPP1, URB2, USH1G,
UTP20, VAV1, VAX1, VEGFA, VEZT, VLDLR, VMA22, VPS33A, VPS54, VRK3, VSIR, WASL, WDR31, WDR62, WDR81, WFDC3, WFDC5, WFIKKN1, WIPI1, WNT10A, WNT3, WNT3A, WNT4, WNT7A, XAF1,
XBP1, XPOT, ZBTB45, ZC3H11A, ZC3H11B, ZFP90, ZMAT3, ZMYND8, ZNF296, ZNF385C, ZNF467, ZNF488, ZNF579, ZNF593OS, ZNF639, ZPR1, ZSCAN22

Gene list: PMC9376070-41419 2022 5157 MOESM15 ESM.xlsx-Sheet1-Table S1 Differentially Expressed Genes Of CYTOR-KD And NC Cells Identified In The RNA-seq Analysis AR
Study: PMC9376070
